Late-onset congenital adrenal hyperplasia
Homo sapiens, Enrichr library Rare Diseases AutoRIF ARCHS4 Predictions

Set type: genes associated with a disease
Resource: https://amp.pharm.mssm.edu/geneshot/

Genes (200):
CYP21A2, ADH1C, F9, SERPINC1, APOH, AADAC, ANGPTL3, VNN1, A1CF, FCN2, PLG, G6PC1, PCSK6, SERPING1, RARRES2, ABCB4, ACOX2, GCKR, C6, SULT2A1, C8B, AGXT2, ACSM2A, AMDHD1, PGLYRP2,
CYP17A1, SERPINF2, HGFAC, AOX1, CPB2, TF, OTC, CYP4A22, C5, APCS, RGN, EPHX1, POR, LRG1, UGT1A3, KNG1, HABP2, GJB1, NAT2, HPN, SLC22A1, CFHR1, UGT1A4, AGXT, BHMT,
ACOT12, SEC16B, TMEM176A, ACSM5, C1RL, APOC4-APOC2, MASP2, ITIH4, VTN, DMGDH, FGL1, SLC38A3, C4A, FMO3, BHMT2, AKR1C4, CFHR4, FMO5, PON1, C4BPA, AMBP, SELENOP, RP4-608O15.3, PRODH2, TMPRSS6,
ITIH1, C4B, SLC22A7, UGT2B4, NR1H4, INHBC, HPD, BAAT, UROC1, ADH4, HPX, STAR, ABCB11, NR5A1, C7, HNF4A, RP5-966M1.6, H6PD, SLC10A1, CFHR3, HP, PROC, PAH, C1S, CYP2C18,
CYP4A11, MBL2, ANG, RBP5, HAO2, GLYAT, ADH6, TDO2, HAO1, UGT2B7, TAT, CFH, APOC3, CFHR2, ENTPD5, ORM2, F2, FTCD, MLXIPL, TMT1A, FGA, APOC2, CYP8B1, CYP4F2, HSD17B6,
FGB, HGD, HRG, FGG, HSD3B2, HPR, CYP2B6, C8A, CYP2C8, ABCG8, CYP2A6, PLGLB2, C2, SLC2A2, SAA4, CES1, ARG1, NR1I2, AGT, F7, ACSM2B, GBP7, APOC1, UGT2B15, LPA,
SERPINA1, SLC28A1, ORM1, ITIH3, CYP11B1, CFI, OAF, SERPINA4, ABCC6, CFB, SLCO1B1, AFM, ALB, ABCG5, DPYS, GYS2, C9, F12, GSTA1, APOF, ADH1B, MAOB, C1R, SERPINA5, PCK2,
ADH1A, APOA5, CYP11A1, F13B, CYP2C9, UGT2B10, SCARB1, GLYCTK, ASGR2, SLC25A47, UGT1A9, MAT1A, ALDH4A1, CFHR5, CYP2E1, RBP4, C3P1, MTND4P20, SERPIND1, EHHADH, SDS, MST1, CYP2D6, C3, F11
